Organism: Homo sapiens
Source: miEAA, miRTarBase mature

microRNAs (50):
- hsa-miR-603
- hsa-miR-192-5p
- hsa-miR-103b
- hsa-miR-4713-5p
- hsa-miR-548ag
- hsa-miR-3121-3p
- hsa-miR-424-5p
- hsa-miR-3162-3p
- hsa-miR-545-3p
- hsa-miR-16-5p
- hsa-miR-5195-5p
- hsa-miR-2116-3p
- hsa-miR-6792-3p
- hsa-miR-1250-3p
- hsa-miR-664a-3p
- hsa-miR-150-5p
- hsa-miR-4524b-5p
- hsa-miR-5586-3p
- hsa-miR-6806-5p
- hsa-miR-497-5p
- hsa-miR-153-5p
- hsa-miR-329-3p
- hsa-miR-4524a-5p
- hsa-miR-382-5p
- hsa-miR-503-5p
- hsa-miR-4691-5p
- hsa-miR-532-3p
- hsa-miR-484
- hsa-miR-6758-3p
- hsa-miR-377-3p
- hsa-miR-548ba
- hsa-miR-548ai
- hsa-miR-376b-3p
- hsa-miR-4719
- hsa-miR-15b-5p
- hsa-miR-362-3p
- hsa-miR-376a-3p
- hsa-miR-99a-5p
- hsa-miR-6749-3p
- hsa-miR-3659
- hsa-miR-646
- hsa-miR-6814-5p
- hsa-miR-641
- hsa-miR-6838-5p
- hsa-miR-15a-5p
- hsa-miR-23b-3p
- hsa-miR-3617-5p
- hsa-miR-195-5p
- hsa-miR-8485
- hsa-miR-570-5p

microRNA set: PPM1A
